skeletal muscle tissue regeneration (GO:0043403)
Rattus norvegicus, miEAA, GO Annotations indirect mature

microRNAs (17):
rno-let-7a-5p, rno-let-7b-5p, rno-let-7c-5p, rno-let-7d-3p, rno-let-7i-5p, rno-miR-1-3p, rno-miR-129-5p, rno-miR-138-5p, rno-miR-145-5p, rno-miR-181a-5p, rno-miR-185-5p, rno-miR-223-3p, rno-miR-31a-5p, rno-miR-320-3p, rno-miR-378a-5p, rno-miR-382-5p, rno-miR-92a-3p
